Organism: Mus musculus
Source: Alliance of Genome Resources curated wild-type expression
Aspect: anatomical structure

Genes expressed here (1):
- Sema3f (sema domain, immunoglobulin domain (Ig), short basic domain, secreted, (semaphorin) 3F): (TS20, RNA in situ) PMID:18434520

Structure: caudal ganglionic eminence mantle zone
Identifier: EMAPA:38299
Parent terms: is a ganglionic eminence mantle zone; part of caudal ganglionic eminence
